microRNA set: regulation of circadian sleep/wake cycle, sleep (GO:0045187)
Species: Mus musculus
Database: miEAA, GO Annotations indirect mature

microRNAs (7):
- mmu-miR-129-5p
- mmu-miR-133a-3p
- mmu-let-7d-5p
- mmu-miR-511-5p
- mmu-let-7b-5p
- mmu-miR-9-5p
- mmu-miR-124-3p
